# Hereditary diffuse leukoencephalopathy with axonal spheroids and pigmented glia ORPHA:313808

Organism: Homo sapiens
Source: Enrichr library Orphanet Augmented 2021
Set type: genes associated with a disease
Resource: http://www.orphadata.org/

Genes (102):
AARS2, ADCY7, ADORA3, AP5B1, APOBR, ARAP1, ARHGAP30, ARHGAP4, ARHGAP45, ARHGEF1, ARHGEF2, ATG16L2, ATP13A1, CARD9, CCDC88B, CD300C, CD300LF, CLASRP, CLCN7, CLEC10A, CORO7, CSF1R, CUL9, CYBB, CYTH4,
DENND4B, DGKZ, DNAH1, DNM2, EML3, ENGASE, FAM53B, FCGR2B, FCGR2C, FCSK, FGD2, FHIP1B, FKBP15, FMNL1, FOLR2, GAK, GRAMD4, GRK2, HCK, HK3, HSPA7, ITGAM, ITGAX, ITGB2, LAIR1,
LILRB1, LILRB2, LILRB3, LILRB4, LZTR1, MAN2B1, MAN2C1, MPEG1, MS4A14, MS4A4A, MYO15B, MYO1F, MYO9B, NCKAP1L, NFAM1, NRROS, PARP10, PARVG, PLCB2, PLD4, POLG, RAPGEF1, RNF31, SH3BP2, SIGLEC1,
SIGLEC16, SIGLEC22P, SIGLEC7, SIGLEC9, SIPA1, SLAMF8, SLC12A9, SLC37A2, SLC8B1, SPI1, STAB1, SUN2, TIFAB, TLR8, TMEM150B, TRPM2, TUBGCP6, TYK2, VSIG4, WDFY4, WDR81, WDR91, ZBTB48, ZNF276, ZNF335,
ZNF710, ZNF783
